# positive regulation of renal albumin absorption

Organism: Macaca mulatta
Source: Gene Ontology annotations
Aspect: biological process
Evidence codes: IEA electronic annotation; ISS sequence or structural similarity

Any process that activates or increases the frequency, rate or extent of renal albumin absorption.

Genes annotated directly (1):
- ADIPOQ (adiponectin, C1Q and collagen domain containing): involved in, IEA; ISS

Identifier: GO:2000534
Parent terms: is a positive regulation of multicellular organismal process; is a regulation of renal albumin absorption
Regulates: positively regulates renal albumin absorption
